Disease: Stevens-Johnson Syndrome
Species: Homo sapiens
Database: DisGeNET, curated associations
UMLS: C0038325
Class: Disease or Syndrome

Associated genes (30):
- HLA-B (major histocompatibility complex, class I, B): score 0.70; CTD, ORPHANET; 9 papers
- HLA-A (major histocompatibility complex, class I, A): score 0.40; CTD; 0 papers
- HLA-C (major histocompatibility complex, class I, C): score 0.31; CTD; 1 papers
- PTGER3 (prostaglandin E receptor 3): score 0.31; CTD; 1 papers
- PARP1 (poly(ADP-ribose) polymerase 1): score 0.30; CTD; 1 papers
- ALB (albumin): score 0.30; CTD; 1 papers
- CAV1 (caveolin 1): score 0.30; CTD; 1 papers
- CSF3 (colony stimulating factor 3): score 0.30; CTD; 1 papers
- CTNNB1 (catenin beta 1): score 0.30; CTD; 1 papers
- EP300 (EP300 lysine acetyltransferase): score 0.30; CTD; 1 papers
- IFNA2 (interferon alpha 2): score 0.30; CTD; 1 papers
- IFNG (interferon gamma): score 0.30; CTD; 1 papers
- MIF (macrophage migration inhibitory factor): score 0.30; CTD; 1 papers
- NEDD4 (NEDD4 E3 ubiquitin protein ligase): score 0.30; CTD; 1 papers
- NOS2 (nitric oxide synthase 2): score 0.30; CTD; 1 papers
- NUCB1 (nucleobindin 1): score 0.30; CTD; 1 papers
- PML (PML nuclear body scaffold): score 0.30; CTD; 1 papers
- PSMC5 (proteasome 26S subunit, ATPase 5): score 0.30; CTD; 1 papers
- PTGIS (prostaglandin I2 synthase): score 0.30; CTD; 1 papers
- RB1 (RB transcriptional corepressor 1): score 0.30; CTD; 1 papers
- VCP (valosin containing protein): score 0.30; CTD; 1 papers
- CUL4A (cullin 4A): score 0.30; CTD; 1 papers
- CUL1 (cullin 1): score 0.30; CTD; 1 papers
- ELMO1 (engulfment and cell motility 1): score 0.30; CTD; 1 papers
- RBX1 (ring-box 1): score 0.30; CTD; 1 papers
- IKZF1 (IKAROS family zinc finger 1): score 0.30; ORPHANET; 1 papers
- CELF2 (CUGBP Elav-like family member 2): score 0.30; CTD; 1 papers
- COPS5 (COP9 signalosome subunit 5): score 0.30; CTD; 1 papers
- FBXO6 (F-box protein 6): score 0.30; CTD; 1 papers
- DERL1 (derlin 1): score 0.30; CTD; 1 papers
